negative regulation of endodermal cell differentiation
Macaca mulatta, Gene Ontology annotations

Any process that stops, prevents or reduces the frequency, rate or extent of endodermal cell differentiation.

Identifier: GO:1903225
Synonyms: down regulation of endoderm cell differentiation; down regulation of endodermal cell differentiation; down-regulation of endoderm cell differentiation; down-regulation of endodermal cell differentiation; downregulation of endoderm cell differentiation; downregulation of endodermal cell differentiation
Parent terms: is a negative regulation of cell differentiation; is a regulation of endodermal cell differentiation
Regulates: negatively regulates endodermal cell differentiation
Child terms with annotated genes: negative regulation of endodermal cell fate specification (1)
Aspect: biological process
Evidence codes: IEA electronic annotation

Genes annotated directly (2):
- COL5A1 (collagen type V alpha 1 chain): involved in, IEA
- COL5A2 (collagen type V alpha 2 chain): involved in, IEA

Further genes annotated to more specific terms (1):
MESP1
